# morphine receptor activity

Organism: Homo sapiens
Source: Gene Ontology annotations
Aspect: molecular function
Evidence codes: IBA biological aspect of ancestor; ISS sequence or structural similarity

Combining with morphine (17-methyl-7,8-didehydro-4,5alpha-epoxymorphinan-3,6alpha-diol), and transmitting the signal across the membrane by activating an associated G-protein.

Genes annotated directly (1):
- OPRM1 (opioid receptor mu 1): enables, ISS; IBA

Identifier: GO:0038047
Parent terms: is a G protein-coupled opioid receptor activity
